Organism: Mus musculus
Source: RegNetwork

Targets (8):
- Ssbp4 (single stranded DNA binding protein 4)
- Ssbp3 (single-stranded DNA binding protein 3)
- Gmeb1 (glucocorticoid modulatory element binding protein 1)
- Ewsr1 (Ewing sarcoma breakpoint region 1)
- Tcf3 (transcription factor 3)
- Hoxa2 (homeobox A2)
- Cited4 (Cbp/p300-interacting transactivator, with Glu/Asp-rich carboxy-terminal domain, 4)
- Nfe2 (nuclear factor, erythroid derived 2)

Regulator: Zdhhc6 (zinc finger, DHHC domain containing 6)
